# zinc ion transport

Organism: Candida albicans SC5314
Source: Gene Ontology annotations
Aspect: biological process
Evidence codes: IEA electronic annotation; IMP mutant phenotype

The directed movement of zinc (Zn II) ions into, out of or within a cell, or between cells, by means of some agent such as a transporter or pore.

Genes annotated directly (5):
- ZRT3: acts upstream of or within, IMP PMID:38427950
- CAALFM_C300390WA (Mn(2+) transporter): acts upstream of or within, IEA
- PRA1 (Pra1p): acts upstream of or within, IMP PMID:41315346
- ZRT2 (low-affinity Zn(2+) transporter): acts upstream of or within, IMP PMID:38427950
- ZRT101: acts upstream of or within, IMP PMID:38427950

Further genes annotated to more specific terms (2):
CAALFM_C406770WA, ZRC1

Identifier: GO:0006829
Synonyms: zinc II ion transport; zinc transport
Parent terms: is a transition metal ion transport
Child terms with annotated genes: zinc ion transmembrane transport (4)
